Organism: Homo sapiens
Source: miEAA, GO Annotations indirect mature

microRNAs (1):
hsa-miR-16-5p

microRNA set: m-AAA complex (GO:0005745)
